Organism: Homo sapiens
Source: Harmonizome dataset MotifMap Predicted Transcription Factor Targets
Set type: transcription factor
Association: target gene-transcription factor associations predicted using known transcription factor binding site motifs
Measurement: association by computational motif search

Genes (10):
- PSTPIP1 (proline-serine-threonine phosphatase interacting protein 1)
- PNMT (phenylethanolamine N-methyltransferase)
- SMAD3 (SMAD family member 3)
- GPR148 (G protein-coupled receptor 148)
- BRCA1 (BRCA1 DNA repair associated)
- ABCB8 (ATP binding cassette subfamily B member 8)
- ITGA5 (integrin subunit alpha 5)
- LCNL1 (lipocalin like 1)
- CUL7 (cullin 7)
- NTRK3 (neurotrophic receptor tyrosine kinase 3)

Gene list: PXR, CAR, LXR, FXR
